Organism: Macaca mulatta
Source: Gene Ontology annotations
Aspect: biological process
Evidence codes: IBA biological aspect of ancestor; IEA electronic annotation

Genes annotated directly (2):
- FER (FER tyrosine kinase): involved in, IEA
- KIT (KIT proto-oncogene, receptor tyrosine kinase): involved in, IBA; IEA

GO term: Kit signaling pathway
The series of molecular signals initiated by the binding of stem cell factor to the tyrosine kinase receptor KIT on the surface of a target cell, and ending with regulation of a downstream cellular process, e.g. transcription. Stem cell factor (KIT ligand) binding to the receptor Kit mediates receptor dimerization, activation of its intrinsic tyrosine kinase activity and autophosphorylation. The activated receptor then phosphorylates various substrates, thereby activating distinct signaling cascades within the cell that trigger a change in state or activity of the cell.
Identifier: GO:0038109
Synonyms: Kit signalling pathway; SCF signaling pathway; stem cell factor receptor signaling pathway; stem cell factor signaling pathway
Parent terms: is a cell surface receptor protein tyrosine kinase signaling pathway; is a cytokine-mediated signaling pathway; part of cellular response to stem cell factor stimulus
